# ZNF627 (zinc finger protein 627)

Organism: Homo sapiens
Source: ChEA3 tissue library, other lower GI
Content: genes co-expressed with the factor in samples of this tissue

Co-expressed genes (300):
MIB1, G2E3, SMARCAD1, SMAD5, ZNF184, MATR3, UBE3A, HECTD2, ZNF644, ATF2, ZNF354C, ZFP62, ZNF12, ZNF227, RMP64, PTBP2, ZFP1, RCBTB2, RBM26, ZNF441, ZNF17, PTAR1, ZNF780B, SMAD4, ZNF484,
CASD1, SP3, ZNF678, ZNF510, SAMTOR, POT1, ZNF84, CPSF6, KANSL1L, CHML, XPO1, PYGO1, NEDD1, ALG10B, PCNX4, FRS2, ZBTB44, INPP5F, RNF138, ZBTB41, ZNF638, TOP2B, EFCAB7, SNX13, ZNF254,
GABPA, BCLAF1, HAUS6, HCFC2, PRMT3, MRPS30, LRP6, SMARCA5, ZMYM1, NUP54, PPIP5K2, ZMYM2, ZNF181, TRIM23, TMEM106B, MFAP3, ZNF300, ZBTB11, ZNF45, DZIP3, RLF, ZNF148, WDR35, TRIM33, MAP4K3,
RBM12B, TIGD7, ZDHHC17, ZNF594, HACE1, BRAF, KLHL7, LTN1, ZNF112, MARCHF7, ZFP28, ZNF736, WDR36, XPO4, DMTF1, TIA1, ZNF709, KLHL9, AQR, SENP6, ZNF260, UBA6, GPBP1, INTS6L, MAP3K7,
SP4, DIS3, TAS2R20, FUBP1, SF3B1, FBXO3, MANEA, ZNF180, FASTKD2, TAS2R14, GNPDA2, VPS54, ZBTB33, CEP85L, DCP2, LATS1, EPM2AIP1, RASA1, ZNF721, DNAJB14, ASF1A, SUV39H2, NHLRC2, MEX3C, FIGNL1,
RNF139, MINDY3, HLTF, ZNF146, KATNAL1, ZNF81, MAPK8, G3BP1, IPO11, ZC3H11A, PTPN4, USP37, SLC35A5, GTF3C3, RBM27, MBTD1, MED13, TOPBP1, MAP4K5, ZZZ3, OSBPL8, TADA1, ZFR, PRKD3, ATF7IP,
NUP58, LNPEP, TMEM168, GPR180, ZNF24, BRWD3, POLR2B, CAPN7, RANBP6, DNA2, CCDC14, TENT2, SMC6, RCHY1, CHIC1, ZNF41, LEMD3, CEP120, TASOR, DCLRE1A, MED23, ZNF624, ZNF286A, NLGN1, RBAK,
CHD1, CDH12P2, CAND1, STAG2, TBL1XR1, SLC39A10, RC3H1, ZBTB1, SMIM13, ABCA11P, PAXBP1, CRYZP1, PUS7L, ZBED5, RPRD1A, EPC2, MTX3, IMPACT, CNOT7, TUBE1, CREB1, NCBP1, GULP1, SOS1, HFM1,
AKAP11, ZNF420, ZNF25, OXR1, AEBP2, CLOCK, RBM12, NUFIP2, ZNF107, MON2, SEPTIN7, NUP133, PIGN, HNRNPLL, RBBP9, CCDC88A, YTHDC2, DCAF16, BIRC2, SKIC3, GMPS, ZYG11B, ZSCAN12, YOD1, ZSCAN26,
FBXO11, ZNF614, CCNJ, PLEKHA8, ELMOD2, PDE7A, BRWD1, PIK3C3, PDS5A, QSER1, ZNF518B, ZFYVE16, RFX3, TRAPPC13, CTDSPL2, TNPO1, CRBN, DHX15, TAF1A, SNX14, ZNF33A, SLC30A9, FKTN, AGPS, CENPI,
ZBTB37, PFN1P2, ETAA1, RLIM, ADAM22, ZBED8, ZNF334, MAP3K1, UHRF2, SLC25A40, ATAD1, RIF1, SPRED1, TAF5, FBXO30, RC3H2, ACAP2, RFTN2, ZNF711, LRRC40, CH17-64J14.4, ANGEL2, DDX17, CCNT1, HECTD1,
TRMT5, ZFX, ZNF92, PPM1L, PWWP2A, EXOC5, PIAS2, ACVR2B, OSBPL9, DCUN1D1, TMED8, DPY19L4, TOGARAM1, CLK4, ZNF207, ZFAND4, MSL2, APPL1, NAP1L3, EML5, TMEM184C, USP33, KLHL28, DDX6, MAP3K2
